Transcription factor: Arid1a (AT-rich interaction domain 1A)
Species: Mus musculus
Database: TFLink, small- and large-scale evidence

Targets (1991):
1700001O22Rik, 1700102P08Rik, 1810024B03Rik, 2210418O10Rik, 3110070M22Rik, 4833439L19Rik, 4930524J08Rik, 4933424G06Rik, 6430548M08Rik, 6820408C15Rik, A1cf, A330017A19Rik, A630076J17Rik, A730049H05Rik, Aadac, Aadat, Aars1, Aasdh, Abca1, Abca6, Abca8b, Abcb4, Abcb8, Abcb9, Abcc2,
Abcc3, Abcd1, Abcg5, Abcg8, Abhd10, Abhd11, Abhd13, Abhd5, Abl1, Abl2, Abtb1, Abtb2, Acaa1a, Acaa1b, Acaca, Acadsb, Acbd4, Ackr4, Acot1, Acot13, Acot7, Acot9, Acox2, Acox3, Acsf3,
Acsl1, Acsl3, Acss1, Actb, Actl6a, Actn2, Actn4, Actr1b, Acvr2b, Acy1, Acyp1, Adam10, Adam5, Adamts9, Adcy10, Adgrg2, Adh1, Adh4, Adh7, Adipor2, Adnp, Adss2, Adtrp, Aebp2, Aff1,
Aff4, Afg1l, Afmid, Agl, Ago1, Agpat2, Agrn, Agtpbp1, Agtrap, Ahdc1, Ahsa2, Aifm2, Aim2, Aip, Ak7, Akirin1, Akr1b7, Akr1c14, Akr1d1, Albfm1, Aldh16a1, Aldh6a1, Aldh7a1, Alg13, Alg8,
Alg9, Alkbh7, Alpl, Amacr, Amdhd2, Amfr, Amz2, Anapc16, Anapc4, Ang, Ang2, Angptl3, Angptl4, Ank1, Ank2, Ankle1, Ankmy1, Ankrd1, Ankrd13c, Ankrd13d, Ankrd17, Ankrd28, Ankrd40, Ankrd6, Anxa11,
Anxa3, Aox1, Aox3, Ap1ar, Ap1b1, Ap1s3, Ap5s1, Ap5z1, Aph1c, Apob, Apobec3, Apoc3, Apoe, Apon, Arap1, Arc, Arfgap2, Arfgap3, Arhgap18, Arhgap23, Arhgap26, Arhgap28, Arhgap29, Arhgef17, Arl4c,
Armc10, Armcx1, Armh3, Arnt, Arpc2, Arpc4, Arpc5, Arrdc1, Arrdc3, Arsg, Art5, As3mt, Asah1, Asb8, Ascc1, Ascc2, Asgr1, Asgr2, Ash2l, Asl, Aspa, Asph, Aspscr1, Ass1, Aste1,
Atf1, Atf7, Atg4b, Atg4c, Atg7, Atic, Atl2, Atosb, Atox1, Atp13a3, Atp1b3, Atp2b1, Atp6v0a4, Atp7a, Atp9b, Atxn2l, Atxn3, Atxn7l1, Atxn7l2, Atxn7l3, Avl9, Avpi1, Azin1, Azin2, B3gnt5,
B4galt5, Baat, Bach2, Banp, Bard1, Bax, Baz1b, Bbc3, Bbox1, Bbs7, Bcam, Bcap31, Bcar3, Bcat1, Bcat2, Bhlhe41, Bicc1, Birc2, Birc5, Blnk, Bltp1, Blvrb, Bmp8a, Bnip2, Bnip3,
Bok, Bola2, Borcs5, Bptf, Braf, Brd10, Brd2, Brf1, Brwd1, Bscl2, Btbd2, Btg2, Btg3, Btla, C1qtnf6, C1rl, C2cd2l, C2cd4c, C3, C4b, C9, Ca3, Ca5a, Ca8, Cacul1,
Cadps2, Calr3, Camk1d, Camk2d, Camp, Capzb, Carinh, Casc3, Cass4, Castor1, Catsperg1, Cav2, Cbfa2t2, Cblc, Cbx5, Cbx6, Cbx7, Cby1, Cc2d1b, Ccdc112, Ccdc124, Ccdc148, Ccdc15, Ccdc159, Ccdc162,
Ccdc170, Ccdc171, Ccdc33, Ccdc62, Ccdc77, Ccdc85c, Ccdc88a, Ccdc97, Cchcr1, Ccn2, Ccnc, Ccnl1, Ccnq, Ccnt2, Ccp110, Ccsap, Ccser2, Cct8, Cd2, Cd302, Cd63, Cdan1, Cdc14b, Cdc20, Cdc23,
Cdc42ep5, Cdc42se2, Cdca4, Cdh10, Cdh2, Cdh6, Cdhr18, Cdk1, Cdk2ap1, Cdkl3, Cdkn2d, Cenpt, Cenpu, Cep112, Cep19, Cep41, Cep55, Cep85, Cerkl, Cers2, Cers5, Cert1, Ces1d, Ces1e, Ces1f,
Ces2a, Ces2e, Ces3b, Cfap126, Cfap206, Cfap251, Cfap45, Cfap54, Cfb, Cfhr4, Chchd10, Chd1l, Chd6, Chd7, Chd8, Chek1, Chic2, Chmp4c, Chn1, Chp1, Chpf, Chpt1, Chrna2, Chrna9, Chrnb2,
Chst12, Chuk, Ciart, Cibar2, Cisd3, Ckap4, Cklf, Clca3a1, Clcf1, Clcn2, Clcn3, Cldn34c1, Clec12a, Clec2d, Clic4, Clint1, Cln8, Clp1, Cluh, Cmbl, Cmip, Cmtm7, Cnksr1, Cnn3, Cnpy1,
Coa4, Cobll1, Cog2, Col18a1, Col2a1, Commd4, Copa, Coq10b, Cox15, Cox17, Cox20, Cox4i1, Cox7a2, Cp, Cpeb3, Cpne9, Cps1, Cpsf4, Cpsf6, Crat, Creb3l3, Crebl2, Crebrf, Creld1, Crip1,
Crip2, Crk, Crocc, Crp, Crygn, Csde1, Csnk2a1, Csrp1, Csrp3, Cstf3, Ctbp2, Ctdnep1, Cth, Ctnna2, Ctnnal1, Ctnnbip1, Ctsd, Ctsl, Ctu1, Ctxn1, Cuedc1, Cul4a, Cuta, Cutc, Cwc25,
Cx3cl1, Cyb561, Cyb5r1, Cyp17a1, Cyp2a22, Cyp2c29, Cyp2c37, Cyp2c54, Cyp2c67, Cyp2c70, Cyp2d26, Cyp39a1, Cyp3a59, Cyp4f13, Cyp7a1, Cyren, Cyrib, Cysrt1, D130043K22Rik, D5Ertd579e, Daam1, Dact2, Dapk3, Dbi, Dcaf11,
Dcaf13, Dcakd, Dcdc2b, Dck, Dcn, Dcph1, Ddb1, Ddb2, Ddc, Ddit3, Ddr1, Ddt, Def6, Defb1, Degs1, Dennd1a, Dennd2a, Dennd2b, Dennd2c, Depdc5, Depp1, Deptor, Dgkb, Dhdds, Dhrs3,
Dhrs7, Dhtkd1, Dhx32, Dhx35, Dhx37, Diaph1, Disp1, Dkk4, Dlat, Dlg4, Dlg5, Dll1, Dmac1, Dmgdh, Dmtf1, Dna2, Dnah14, Dnaja3, Dnajb1, Dnajb5, Dnajc1, Dnajc16, Dnajc21, Dnajc28, Dnajc4,
Dnase2b, Dnm2, Dnmt3a, Dnpep, Dok2, Dot1l, Dpp6, Dpysl2, Dram2, Drap1, Drc2, Drd1, Dsc2, Dsp, Dusp16, Dusp6, Dux, Dync1i2, Dynll1, Dynlt1, Dynlt2b, Dyrk3, E130208F15Rik, Ebf1, Ebi3,
Eci2, Eddm13, Ednrb, Edrf1, Eef2, Eef2kmt, Eepd1, Efcab11, Efhc1, Efna1, Efr3b, Egf, Egln2, Ehbp1, Ehd1, Ehd2, Ehf, Eif1, Eif1a, Eif2ak2, Eif2ak4, Eif2b5, Eif3h, Eif4b, Eif4e,
Eif4e1b, Eif4ebp1, Eif4ebp2, Eif4g1, Elane, Elf3, Ell, Ell3, Elmod3, Elob, Elovl3, Elovl6, Elp5, Emc6, Emc8, Enkd1, Eno1, Enpep, Entpd5, Epas1, Epb41, Epb41l2, Epb41l4b, Epb41l5, Epc2,
Epg5, Epha2, Ephb2, Ephb3, Epn1, Eps15, Erbb3, Erc1, Ergic1, Erln, Errfi1, Esf1, Esp8, Etnk2, Etnppl, Etv1, Etv4, Etv5, Etv6, Eva1c, Evi5, Evl, Exo5, Exoc6, Exoc8,
Exosc7, Ext1, Extl3, F11, F2, Fabp3, Faf1, Fahd1, Fam107b, Fam168a, Fam169a, Fam169b, Fam216a, Fam219a, Fam227a, Fam3c, Fancb, Fancc, Fancd2os, Fanci, Far1, Farp2, Fblim1, Fbrsl1, Fbxl13,
Fbxl3, Fbxo10, Fbxo15, Fbxo21, Fbxo27, Fbxo31, Fbxo46, Fbxo5, Fbxw8, Fcf1, Fcna, Fermt2, Fez2, Fgd4, Fgd6, Fgf1, Fgfbp1, Fgfr2, Fgl1, Fhod1, Fignl1, Filip1, Fis1, Fitm2, Fiz1,
Fkbp1b, Fkbp5, Flna, Flywch1, Fmn1, Fmo1, Fnip2, Folr1, Foxa2, Foxb1, Foxf2, Foxh1, Foxk2, Foxn2, Foxp1, Foxred2, Fpgs, Frmd4b, Frmpd1, Frs2, Fryl, Fsbp, Fscn1, Fubp1, Fundc1,
Fut8, Fzd1, Fzd4, Fzd9, G2e3, Gabbr1, Gabre, Gapdh, Gapdhrt, Gas1, Gatad1, Gatad2a, Gbe1, Gbp11, Gchfr, Gck, Gckr, Gcnt2, Gde1, Gemin5, Get4, Gfap, Gga2, Ggh, Ggnbp2,
Gid8, Gigyf2, Gjb3, Gjc1, Gk, Glis2, Glis3, Glrx3, Glt28d2, Gm10032, Gm10295, Gm10715, Gm10717, Gm10718, Gm10719, Gm10720, Gm10722, Gm10801, Gm11042, Gm11168, Gm14393, Gm14401, Gm17268, Gm19426, Gm20390,
Gm20604, Gm20715, Gm21738, Gm27021, Gm28047, Gm2a, Gm37240, Gm4861, Gm49486, Gm5444, Gm7008, Gnai2, Gnmt, Gnpda1, Gnpnat1, Golga2, Golga5, Golm2, Gorasp2, Gosr1, Got1, Got2, Gpat4, Gpcpd1, Gpd1l,
Gpha2, Gpi1, Gpn3, Gpr146, Gpr155, Gpr157, Gpr19, Gpr20, Gpr21, Gprc5c, Gpt, Gpt2, Gpx1, Gpx8, Grb14, Grb2, Grk4, Grn, Grsf1, Gse1, Gsk3b, Gsta3, Gstm1, Gstm7, Gsto2,
Gstp3, Gtf2b, Gtf2e2, Gtf2i, Gtf3c1, Gtpbp1, Gys2, H2-D1, H3-3a, H4c1, H6pd, Hacl1, Hagh, Hal, Haus4, Hbegf, Hck, Hdhd3, Hecw2, Helb, Hells, Herpud1, Herpud2, Hes1, Hes6,
Hexa, Hexb, Hibadh, Hid1, Hilpda, Hipk3, Hk2, Hlf, Hmbox1, Hmces, Hmg20a, Hmg20b, Hmga1, Hmgn2, Hmgxb4, Hmox1, Hnf1b, Hnrnpd, Hnrnph3, Hnrnpk, Hnrnpu, Homer3, Hook2, Hoxc13, Hpcal4,
Hpf1, Hrg, Hsd11b1, Hsd17b11, Hsd17b13, Hsd17b14, Hsd17b2, Hsd17b7, Hspb1, Hspb2, Hvcn1, Idh2, Idua, Iffo2, Ifih1, Ifitm1, Ifitm2, Ifitm3, Ifitm7, Ifnar1, Ift172, Ift46, Igf1, Igf2bp1, Igfbp4,
Ighv8-2, Ikzf5, Il17c, Il17rd, Il1rapl1, Il33, Il4ra, Ilf3, Ilrun, Impdh2, Inf2, Ino80, Inpp5a, Inpp5k, Insig1, Insig2, Ints9, Ip6k1, Ipo11, Iqgap1, Irak2, Irf1, Irf9, Irgm1, Irx2,
Isg20, Isoc2a, Itga1, Itga2b, Itga6, Itgb1, Itgb3bp, Itgb5, Itm2b, Itpk1, Itprip, Itpripl1, Jam2, Jarid2, Jmjd1c, Kat2b, Kat6a, Kat6b, Katnip, Kcna7, Kcnb1, Kcnj9, Kcnk5, Kcnn2, Kctd10,
Kctd12, Kctd18, Kctd4, Kdm1b, Kdm4a, Khdrbs1, Kiaa1522, Kif16b, Kif7, Kif9, Kiz, Klf10, Klf2, Klf7, Klf9, Klhdc8a, Klhl18, Klhl21, Klhl34, Klhl36, Klk10, Kng1, Kng2, Kri1, Krt18,
Krtcap2, Ksr2, Kyat3, L1td1, Lactb2, Lamb2, Lamb3, Lamc1, Lancl2, Large2, Larp1b, Lcn2, Ldha, Ldhb, Leap2, Lefty1, Lemd1, Letm2, Lgals3, Lhb, Lhfpl5, Lhx1, Lig4, Limk2, Lin28a,
Lin52, Lipe, Liph, Litaf, Llgl1, Lman1, Lmnb1, Lonp2, Lpcat2, Lpcat3, Lpp, Lrfn4, Lrig1, Lrp1, Lrp11, Lrp12, Lrpap1, Lrrc2, Lrrc40, Lrrc41, Lrrc61, Lrrc8c, Lrrc9, Lrrfip1, Lrriq4,
Lrrn4, Lrrtm3, Lrtm1, Lsm12, Lsm14b, Lsm3, Lsp1, Ltbr, LTO1, Ly6g2, Ly75, Lyn, Lyrm7, Lzts3, Mab21l3, Mad1l1, Mageb16, Magi3, Man1c1, Map1b, Map3k12, Map3k14, Map4k4, Mapk14, Mapk8,
Mapkapk2, Mapkapk5, Marf1, Mars1, Marveld1, Mat1a, Matn2, Matr3, Mbd2, Mc5r, Mcc, Mcm10, Mcph1, Mcur1, Mdc1, Mdk, Mdm4, Med13, Med14, Med26, Med8, Meis2, Mfap3l, Mfge8, Mfn2,
Mgst1, Mia2, Mical1, Mical2, Micu1, Mideas, Midn, Mief1, Mien1, Mif4gd, Mims2, Mindy1, Mios, Mipol1, Mllt10, Mlxip, Mme, Mmp9, Mms19, Mmut, Mnmip1, Mnt, Mob1b, Mobp, Mocs2,
Mog, Mogat1, Morc2b, Morn3, Mospd2, Mospd3, Mphosph8, Mpst, Mpv17, Mpzl2, Mras, Mroh1, Mrpl17, Mrpl23, Mrpl45, Mrpl58, Mrps15, Mrps16, Mrps33, Ms4a4d, Msh5, Mt-Cyb, Mt1, Mt2, Mta3,
Mtarc2, Mtch2, Mtcl1, Mtco2, Mterf2, Mtf1, Mtf2, Mtmr12, Mtmr3, Mtnd1, Mtnd2, Mtnd5, Mttp, Mup21, Mup3, Mxi1, Myadm, Mybpc1, Mycbp, Mycn, Myl12a, Mylpf, Mymx, Myo10, Myo1g,
N4bp2, Naa12, Naa35, Nabp1, Nacc1, Nadk2, Naf1, Nampt, Nanos1, Napb, Napepld, Naxe, Nbea, Nbeal1, Nbr1, Ncapg, Ncoa4, Ncor2, Nde1, Ndel1, Ndrg1, Ndufa13, Ndufa7, Ndufaf5, Ndufb6,
Ndufb8, Necap1, Nedd9, Nek11, Nek3, Nes, Neu2, Nf2, Nfe2l2, Nfia, Nfil3, Nfix, Nfkbiz, Nid2, Nipsnap1, Nipsnap2, Nipsnap3b, Nkx6-1, Nme1, Nmnat2, Nmt1, Nnt, Noc3l, Noct, Nomo1,
Nop14, Nop58, Notch4, Npcd, Nptn, Nqo2, Nr0b2, Nr1i3, Nr3c2, Nr4a1, Nr4a2, Nr5a2, Nrarp, Nras, Nrbf2, Nrg4, Nsmf, Nt5c3, Nt5dc3, Ntng1, Nuak2, Nudt1, Nudt19, Nuggc, Nup155,
Nup35, Oaf, Oasl1, Odad1, Odad4, Oga, Ogt, Omd, Oplah, Opn3, Orm1, Orm2, Osbpl1a, Oser1, Otop1, Otud1, Otud7b, Otulin, Ovca2, Oxa1l, Oxct1, Oxr1, P3h4, P4ha2, Pabpc1,
Pabpc4, Pafah2, Pag1, Pah, Palld, Palm3, Pank1, Papolg, Papss1, Paqr3, Pard3, Parm1, Parp2, Parp4, Patz1, Pawr, Pax6, Pbld1, Pbld2, Pbx4, Pcbp2, Pcbp3, Pcca, Pcgf6, Pcid2,
Pcmtd1, Pcnx4, Pcolce, Pdcd2, Pde11a, Pde4d, Pde8a, Pdlim1, Pdlim5, Pdp1, Pdp2, Pds5b, Pdzd2, Pdzrn3, Peak1, Pef1, Pemt, Per1, Perp, Pex16, Pfdn1, Pfkfb3, Pfkfb4, Pgk1, Phactr1,
Phactr4, Phax, Phf1, Phf19, Phf20, Phf3, Phyh, Pias3, Pick1, Pif1, Pigp, Pigx, Pipox, Pitpnc1, Pitpnm1, Pkp2, Pkp4, Pla1a, Pla2g15, Pla2g6, Pla2g7, Plcb4, Plcd4, Pld3, Plec,
Plekha4, Plekhf2, Plin3, Plin5, Plk3, Plod1, Plpp2, Pml, Pmp22, Pnkd, Pnpla8, Pnrc1, Podn, Podxl, Pold1, Pold4, Poldip3, Polk, Polm, Polr2h, Polr3e, Polr3g, Pop1, Pop5, Por,
Porcn, Pot1a, Pot1b, Pou2f1, Ppara, Ppdpf, Ppib, Ppif, Ppip5k2, Ppm1b, Ppp1ca, Ppp1r2, Ppp1r3c, Ppp1r8, Ppp2r5b, Ppp4c, Ppp5c, Prdx1, Prdx6, Preb, Prelid3a, Prex2, Prg4, Prickle1, Prickle2,
Prkab1, Prkag1, Prkag2, Prkar1a, Prkcg, Prkci, Prkg2, Prlr, Prmt9, Proc, Prps1l3, Prpsap2, Prr5, Prune1, Prune2, Prx, Prxl2c, Psen2, Psmb6, Psmd8, Psme4, Psmg1, Ptbp3, Ptcd1, Ptch2,
Pter, Ptges, Ptk2b, Ptp4a2, Ptpa, Ptpn12, Ptpn14, Ptpn21, Ptpn6, Ptprd, Ptprk, Ptprm, Ptprz1, Pttg1ip, Pum1, Pura, Pym1, Qdpr, Qser1, R3hdm2, Rab11fip5, Rab18, Rab1a, Rab1b, Rab27a,
Rab2a, Rab30, Rab33b, Rab3d, Rab3gap2, Rab3il1, Rab3ip, Rab4a, Rab5a, Rabgap1, Rabif, Rad23b, Radil, Raf1, Rai14, Raly, Ramacl, Ranbp1, Rap1gap, Rapgef2, Rapgef4, Rarb, Rasa2, Rasal1, Rassf3,
Raver1, Rbm17, Rbm19, Rbm25, Rbm45, Rbpj, Rbpms, Rc3h1, Rcan1, Rcan3, Rcbtb1, Rcc2, Rdh1, Rdh10, Rdh16, Rdh16f1, Rdh5, Rdh7, Rdh9, Recql4, Rell1, Rell2, Rerg, Retsat, Rev1,
Rfesd, Rfx4, Rgl1, Rhobtb3, Rhpn2, Rif1, Rigi, Ripply1, Rlim, Rmc1, Rmi1, Rmnd1, Rmnd5a, Rnase4, Rnaseh2b, Rnf122, Rnf125, Rnf13, Rnf157, Rnf167, Rnf182, Rnf19a, Rnf24, Rnf38, Rnf44,
Rock1, Ropn1l, Rorc, Rp9, Rpa1, Rpe, Rpl3, Rps23rg1, Rps8, Rraga, Rrm1, Rrp15, Rsbn1, Rsbn1l, Rsl24d1, Rtf2, Rtkn2, Rtn4, Runx1t1, Rusc2, Rwdd3, S100a4, S1pr2, Sacs, Samd1,
Samd4, Samm50, Sardh, Sars1, Saxo1, Sbds, Sbno1, Scaf11, Scaf4, Scaf8, Scamp1, Scfd2, Scg5, Schip1, Scly, Scp2, Scpep1, Scx, Sde2, Sdr9c7, Sdsl, Sec24a, Sec31a, Sec63, Seh1l,
Selenbp1, Selenof, Sema3f, Sema4b, Senp5, Septin9, Serf2, Sergef, Serhl, Serpina1b, Serpina3m, Serpina3n, Serpina6, Sertad2, Set, Sfi1, Sft2d1, Sfta2, Sgms1, Sh3gl1, Sh3kbp1, Sh3pxd2a, Shc1, Shmt1, Shroom2,
Shroom3, Sigmar1, Sik3, Sipa1l1, Skic8, Slain2, Slc10a2, Slc12a2, Slc12a7, Slc12a8, Slc12a9, Slc16a12, Slc16a5, Slc19a2, Slc1a5, Slc22a5, Slc22a7, Slc25a1, Slc25a11, Slc25a15, Slc25a25, Slc25a27, Slc25a29, Slc25a32, Slc25a34,
Slc25a4, Slc25a40, Slc25a45, Slc25a47, Slc26a1, Slc27a2, Slc29a1, Slc29a3, Slc35e1, Slc35e3, Slc39a14, Slc3a2, Slc41a3, Slc45a4, Slc47a1, Slc4a11, Slc60a2c, Slc66a2, Slc66a3, Slc75a1, Slc7a2, Slc7a3, Slc7a7, Slc8a2, Slc8b1,
Slc9a2, Slc9a5, Slco4a1, Slco5a1, Sltm, Smad6, Smad7, Smagp, Smarcd2, Smg1, Smg6, Smim10l1, Smim12, Smim20, Smim35, Smim5, Smim8, Smpd5, Smurf1, Smyd4, Snai1, Snd1, Snrnp200, Snrpe, Sntb2,
Snx10, Snx13, Snx2, Snx21, Snx3, Snx8, Socs3, Socs5, Socs6, Sox12, Sox8, Sp4, Spaca6, Spag5, Spag7, Spata24, Spata2l, Spata31, Spata31e2, Spic, Spidr, Spink1, Spns2, Spr, Spry4,
Spryd7, Spsb1, Spta1, Sptan1, Sptbn1, Sptbn4, Sptssa, Sqle, Sqor, Srebf1, Srl, Srrm4, Srsf5, Srxn1, Ssb, Ssbp3, Ssr2, St3gal2, St3gal5, St8sia1, St8sia3, Stag1, Stap2, Stard13, Stard5,
Stat3, Stau1, Steap4, Stimate, Stk3, Stk35, Stk38, Stmn1, Stn1, Ston1, Strada, Stx2, Stx5a, Stxbp5l, Styk1, Styx, Suclg1, Suds3, Sulf1, Sulf2, Sult1a1, Sult2a7, Sult2a8, Sumo3, Sun1,
Supt6, Surf6, Susd1, Svil, Svip, Svop, Swi5, Syncrip, Syne4, Syngr1, Synj2, Synpo, Synrg, Syp, Tada2a, Tada3, Taf3, Tanc2, Tank, Taok2, Tapt1, Tardbp, Tax1bp3, Tbc1d1, Tbc1d10c,
Tbc1d19, Tbc1d9, Tbcc, Tbl1xr1, Tbrg1, Tbx3, Tcf19, Tcf3, Tcf4, Tcf7l2, Tcte2, Tctn1, Tdh, Tdp2, Tead2, Tedc2, Tent5b, Tesk2, Tesmin, Tex14, Tex2, Tfdp2, Tfpi, Tfrc, Tgif1,
Tgif2, Tgm2, Tgm3, Thap12, Thap4, Thbs3, Them4, Them7, Themis, Thoc2l, Thra, Thsd1, Tie1, Timcc, Timd2, Timm13, Timm17a, Timp3, Timp4, Tjp2, Tlcd3b, Tlcd4, Tle1, Tle2, Tle6,
Tlk2, Tlx2, Tlx3, Tm7sf3, Tmbim4, Tmc1, Tmcc1, Tmcc3, Tmed2, Tmed7, Tmem120a, Tmem120b, Tmem123, Tmem131l, Tmem140, Tmem151a, Tmem154, Tmem156, Tmem158, Tmem168, Tmem171, Tmem176a, Tmem176b, Tmem19, Tmem198,
Tmem201, Tmem205, Tmem220, Tmem221, Tmem266, Tmem267, Tmem38b, Tmem39a, Tmem39b, Tmem44, Tmem50a, Tmem65, Tmem86b, Tmt1b, Tmx1, Tnfaip3, Tnfaip8, Tnfrsf22, Tnk2, Tnnt1, Tnpo3, Tns1, Tollip, Tom1, Tomm20,
Tomm7, Top3b, Tor3a, Tpd52, Tpk1, Tpm1, Tpmt, Tppp3, Tprg1l, Tpt1, Trabd, Trib1, Trim13, Trim28, Trim37, Trim46, Trip6, Trmt1, Trmt13, Trmt2a, Trp53bp1, Trpc4ap, Trpm7, Tsc22d4, Tspan12,
Tspan14, Tspan31, Tst, Tstd1, Ttc23, Ttc3, Ttc39c, Ttc4, Ttc9b, Tti2, Ttk, Ttr, Tuba1b, Tubb5, Tulp1, Tut1, Tut4, Twsg1, Txnip, Txnl4a, Txnrd1, Txnrd2, Tyro3, U2surp, Uap1l1,
Uba2, Ubap1, Ubap2l, Ubb, Ube2n, Ube4b, Ubiad1, Ubl3, Ubp1, Ubqln1, Ubr3, Ubtd1, Ubxn4, Ubxn6, Ubxn8, Uck1, Uck2, Ucp2, Ufsp2, Ugdh, Ugt1a1, Ugt1a6a, Ugt1a6b, Ugt2a3, Ugt2b1,
Unc13a, Unkl, Uox, Upb1, Upp1, Upp2, Uqcc5, Uqcc6, Uqcrb, Urgcp, Uroc1, Usp2, Usp28, Usp3, Usp32, Usp46, Usp49, Utf1, Utp14b, Utp6, Vangl1, Vangl2, Vdac1, Vdac2, Vdac3,
Vgll3, Vim, Vmn1r77, Vmp1, Vpreb1a, Vps13a, Vps13d, Vps26a, Vps26c, Vps35l, Vps4a, Wapl, Washc1, Wdr1, Wdr17, Wdr53, Wdr5b, Wdtc1, Whamm, Wipf1, Wipf3, Wls, Wrap53, Wtip, Wwc2,
Wwtr1, Xaf1, Xbp1, Xpa, Xpc, Xpnpep1, Xpr1, Yap1, Yif1b, Yjefn3, Ythdc1, Ywhae, Ywhag, Ywhaq, Zbp1, Zbtb18, Zbtb20, Zbtb24, Zbtb38, Zc3h15, Zcchc3, Zdhhc13, Zdhhc18, Zdhhc20, Zdhhc3,
Zfand1, Zfand4, Zfand5, Zfp148, Zfp160, Zfp182, Zfp185, Zfp213, Zfp219, Zfp248, Zfp267, Zfp28, Zfp318, Zfp346, Zfp35, Zfp36, Zfp36l1, Zfp384, Zfp444, Zfp513, Zfp521, Zfp524, Zfp568, Zfp57, Zfp597,
Zfp607b, Zfp644, Zfp652, Zfp7, Zfp703, Zfp712, Zfp74, Zfp821, Zfp946, Zfp961, Zfyve1, Zng1, Znrf3, Zp3, Zpr1, Zyg11b
